Organism: Homo sapiens
Source: Harmonizome dataset GO Biological Process Annotations
Set type: biological process
Association: gene-biological process associations from curated gene annotations
Measurement: association by literature curation

Genes (30):
AVP, CNR1, AVPR2, UTS2R, AVPR1A, ID2, ADIPOQ, UTS2, ADRA1A, SPX, ADH5, MANF, AGT, OXTR, OXT, NPFF, CYP11B2, TACR3, F11R, CYBA, ADRB1, OR51E2, TACR1, QRFP, ADORA1,
TBXA2R, ADRA2B, CARTPT, HSD11B2, NCF2

Gene list: positive regulation of blood pressure
Any process in which the force of blood traveling through the circulatory system is increased. (Gene Ontology, GO_0045777)
Link: http://amigo.geneontology.org/amigo/term/GO:0045777
